chloride transport (GO:0006821)
Rattus norvegicus, miEAA, GO Annotations indirect mature

microRNAs (3):
- rno-miR-327
- rno-miR-7a-5p
- rno-miR-92a-3p
